Organism: Macaca mulatta
Source: Gene Ontology annotations
Aspect: biological process
Evidence codes: IEA electronic annotation

Genes annotated directly: involved in, IEA (4):
CD300A, ENPP3, FER, PTPN6

GO term: negative regulation of mast cell activation involved in immune response
Any process that stops, prevents, or reduces the frequency, rate, or extent of mast cell activation as part of an immune response.
Identifier: GO:0033007
Parent terms: is a negative regulation of immune effector process; is a negative regulation of mast cell activation; is a negative regulation of immune response
Regulates: negatively regulates mast cell activation involved in immune response
